benzodiazepine receptor activity
Macaca mulatta, Gene Ontology annotations

Combining with benzodiazepines, a class of drugs with hypnotic, anxiolytic, anticonvulsive, amnestic and myorelaxant properties, to initiate a change in cell activity.

Identifier: GO:0008503
Parent terms: is a neurotransmitter receptor activity
Aspect: molecular function
Evidence codes: IEA electronic annotation

Genes annotated directly (1):
- GABRA2 (gamma-aminobutyric acid type A receptor subunit alpha2): enables, IEA
